Structure: outer medullary collecting duct
Species: Mus musculus
Database: Alliance of Genome Resources curated wild-type expression
Identifier: EMAPA:28346
Parent terms: is a medullary collecting duct; part of ureteric trunk; part of outer renal medulla
Aspect: anatomical structure

Genes expressed here (162):
- Foxj2: (TS27, RNA in situ)
- Ctnna1: (TS28, RNA in situ)
- Slco4c1: (TS26, RNA in situ)
- Mdh2: (TS28, RNA in situ)
- Krt18: (TS26, RNA in situ); (TS28, RNA in situ)
- Fhod1: (TS28, RNA in situ); (TS26, RNA in situ)
- Slc19a1: (TS28, RNA in situ)
- Cycs: (TS28, RNA in situ)
- Abr (active BCR-related gene): (TS26, RNA in situ); (TS28, RNA in situ)
- Cttn: (TS27, RNA in situ)
- Map3k7: (TS26, RNA in situ)
- Gclc: (TS26, RNA in situ)
- Lig1: (TS26, RNA in situ); (TS28, RNA in situ)
- Scnn1b (sodium channel, nonvoltage-gated 1 beta): (TS28, RNA in situ); (TS26, RNA in situ)
- Rnf146 (ring finger protein 146): (TS27, RNA in situ)
- Elk4: (TS27, RNA in situ)
- Slc35a3: (TS26, RNA in situ)
- Cited2: (TS27, RNA in situ)
- Lamb1: (TS28, RNA in situ); (TS26, RNA in situ)
- Acsl1: (TS28, RNA in situ)
- Ing4: (TS27, RNA in situ)
- B4galt6: (TS28, RNA in situ); (TS26, RNA in situ)
- Me3: (TS28, RNA in situ)
- Adamts1: (TS26, RNA in situ)
- Gss: (TS26, RNA in situ)
- Pla2g2f: (TS28, RNA in situ)
- Prss8: (TS28, RNA in situ); (TS26, RNA in situ)
- Cdk4: (TS28, RNA in situ)
- Rcc1: (TS26, RNA in situ)
- Aldh9a1: (TS26, RNA in situ); (TS28, RNA in situ)
- Kcnj1: (TS28, RNA in situ); (TS26, RNA in situ)
- Mal: (TS26, RNA in situ); (TS28, RNA in situ)
- Atp1b1: (TS28, RNA in situ); (TS26, RNA in situ)
- Col18a1 (collagen, type XVIII, alpha 1): (TS28, RNA in situ)
- Id4: (TS27, RNA in situ)
- Stc1: (TS25, RNA in situ) PMID:11146507; (TS26, RNA in situ); 1 more
- Calb1: (TS28, immunohistochemistry); (TS28, immunohistochemistry) PMID:18618131; 2 more
- Cd2ap (CD2-associated protein): (TS28, RNA in situ); (TS26, RNA in situ)
- Hmgb1: (TS27, RNA in situ)
- Klf3 (Kruppel-like transcription factor 3 (basic)): (TS27, RNA in situ)
- Gata2 (GATA binding protein 2): (TS28, RNA in situ); (TS26, RNA in situ)
- Sox9: (TS27, RNA in situ)
- Atp6v1e1: (TS26, RNA in situ); (TS28, RNA in situ)
- Dlst: (TS28, RNA in situ)
- L1cam: (TS28, RNA in situ)
- Slc23a2: (TS25, immunohistochemistry) PMID:22990596; (TS26, immunohistochemistry) PMID:22990596
- Itga7: (TS28, RNA in situ)
- Tfdp1: (TS27, RNA in situ)
- Fgfr2: (TS26, RNA in situ)
- Slc35b1: (TS26, RNA in situ)
- Lama1: (TS26, RNA in situ)
- Calm2: (TS28, RNA in situ)
- Gm2a: (TS26, RNA in situ)
- Fblim1: (TS27, RNA in situ)
- Klhdc8a: (TS28, RNA in situ)
- Clcn5: (TS26, RNA in situ)
- Lsr: (TS27, RNA in situ)
- Slc8a1: (TS28, RNA in situ); (TS26, RNA in situ)
- Gas5: (TS26, RNA in situ)
- Tbc1d14: (TS26, RNA in situ)
- Ccnd1: (TS28, RNA in situ)
- Lef1: (TS27, RNA in situ)
- Foxi1: (TS28, RNA in situ); (TS26, RNA in situ)
- Aktip: (TS26, RNA in situ)
- Muc20: (TS28, RNA in situ); (TS26, RNA in situ)
- Sorl1: (TS28, RNA in situ); (TS26, RNA in situ)
- Vegfa: (TS26, RNA in situ)
- Actc1: (TS28, RNA in situ)
- Gart: (TS26, RNA in situ)
- Pax2 (paired box 2): (TS27, RNA in situ)
- Gpx6: (TS28, RNA in situ)
- Pdha1: (TS28, RNA in situ)
- Cldn8: (TS26, RNA in situ); (TS28, RNA in situ)
- Slc25a3: (TS28, RNA in situ); (TS26, RNA in situ)
- Hhex: (TS28, RNA in situ)
- Arhgap24: (TS28, RNA in situ)
- Igsf5: (TS26, RNA in situ)
- Uqcrh: (TS28, RNA in situ); (TS26, RNA in situ)
- Plagl2: (TS27, RNA in situ)
- Sort1: (TS26, RNA in situ)
- Sox4: (TS27, RNA in situ)
- Cux2 (cut-like homeobox 2): (TS27, RNA in situ)
- Slc17a3: (TS28, RNA in situ)
- Aqp4: (TS26, RNA in situ); (TS28, RNA in situ)
- Ca2: (TS28, RNA in situ); (TS26, RNA in situ)
- Pkd1: (TS26, immunohistochemistry) PMID:9140045
- Aggf1 (angiogenic factor with G patch and FHA domains 1): (TS27, RNA in situ)
- Slc16a7 (solute carrier family 16 (monocarboxylic acid transporters), member 7): (TS26, RNA in situ); (TS28, RNA in situ)
- Dld: (TS26, RNA in situ); (TS28, RNA in situ)
- Tead2: (TS27, RNA in situ)
- Pole3: (TS27, RNA in situ)
- Rela: (TS27, RNA in situ)
- Krt7: (TS28, RNA in situ); (TS26, RNA in situ)
- Pou3f3: (TS27, RNA in situ)
- Ppm1l: (TS26, RNA in situ)
- Gsr: (TS26, RNA in situ)
- Id3: (TS26, RNA in situ)
- Eps8 (EGFR pathway substrate 8): (TS28, RNA in situ); (TS26, RNA in situ)
- Preb: (TS27, RNA in situ)
- Otub1: (TS27, RNA in situ)
- Aqp1: (TS28, immunohistochemistry) PMID:19367412
- E2f1: (TS27, RNA in situ)
- Extl3: (TS26, RNA in situ)
- Ap1m2: (TS26, RNA in situ); (TS28, RNA in situ)
- Lama5 (laminin, alpha 5): (TS26, RNA in situ)
- Mboat1: (TS26, RNA in situ)
- Slc3a1: (TS28, RNA in situ)
- Prdx1: (TS28, RNA in situ); (TS26, RNA in situ)
- Vav3: (TS26, RNA in situ); (TS28, RNA in situ)
- Aldh7a1 (aldehyde dehydrogenase family 7, member A1): (TS26, RNA in situ)
- Eps8l2: (TS26, RNA in situ)
- Tcf7l1: (TS27, RNA in situ)
- Pde8b: (TS28, RNA in situ); (TS26, RNA in situ)
- Trp53: (TS27, RNA in situ)
- Adgrg1: (TS28, RNA in situ); (TS26, RNA in situ)
- Slc43a2: (TS26, RNA in situ)
- Aqp3: (TS28, RNA in situ)
- Ncoa1: (TS27, RNA in situ)
- Anpep: (TS28, RNA in situ)
- Prr5l: (TS26, RNA in situ)
- Tfe3: (TS27, RNA in situ)
- Zbtb7a: (TS27, RNA in situ)
- Gprc5c (G protein-coupled receptor, family C, group 5, member C): (TS26, RNA in situ); (TS28, RNA in situ)
- Ccdc198 (coiled-coil domain containing 198): (TS26, RNA in situ)
- App: (TS26, RNA in situ)
- Rhbg: (TS28, RNA in situ); (TS26, RNA in situ)
- Gstm2: (TS26, RNA in situ); (TS28, RNA in situ)
- Clcnkb: (TS28, RNA in situ)
- Frk: (TS28, RNA in situ); (TS26, RNA in situ)
- Kcnk1: (TS26, RNA in situ); (TS28, RNA in situ)
- Krt23: (TS26, RNA in situ)
- Plekha1: (TS28, RNA in situ); (TS26, RNA in situ)
- Smarce1: (TS27, RNA in situ)
- Mgst1: (TS26, RNA in situ)
- Wnk4: (TS26, RNA in situ); (TS28, RNA in situ)
- Krt8: (TS26, RNA in situ)
- Fxyd2: (TS28, RNA in situ)
- Bsnd: (TS28, RNA in situ)
- Aard: (TS28, RNA in situ)
- Smarca5: (TS27, RNA in situ)
- Slit2: (TS26, RNA in situ)
- AA986860: (TS26, RNA in situ)
- Mif: (TS26, RNA in situ)
- Wnt9b: (TS25, RNA in situ); (TS27, RNA in situ); 1 more
- Anxa11: (TS28, RNA in situ); (TS26, RNA in situ)
- Adgrg6: (TS28, RNA in situ) PMID:37566066
- Acaa2 (acetyl-CoA acyltransferase 2): (TS28, RNA in situ)
- Cdh1: (TS26, RNA in situ); (TS28, immunohistochemistry) PMID:37566066
- Aqp6: (TS28, RNA in situ)
- Sdhd: (TS26, RNA in situ)
- Aqp2 (aquaporin 2): (TS26, immunohistochemistry) PMID:33252660; (TS26, RNA in situ); 5 more
- Scnn1g: (TS26, RNA in situ); (TS28, RNA in situ)
- Dab2: (TS26, RNA in situ)
- Gata3: (TS27, RNA in situ)
- Sema3c: (TS26, RNA in situ)
- Clu: (TS26, RNA in situ)
- Atp6v1b1: (TS28, RNA in situ)
- Rad18: (TS27, RNA in situ)
- Kank1 (KN motif and ankyrin repeat domains 1): (TS26, RNA in situ); (TS28, RNA in situ)
- Adh1: (TS28, RNA in situ)
- Zfp7: (TS28, RNA in situ)
- Slc9a3 (solute carrier family 9 (sodium/hydrogen exchanger), member 3): (TS28, RNA in situ)
